MAN2A2 (Homo sapiens): relations recorded in curated interaction databases

MAN2A2 interacts with ADGRE4P (BioGRID) [PMID 33961781]; ASIC4 (BioGRID) [PMID 33961781]; B4GALT6 (IntAct/BioGRID) [PMID 28514442, 33961781]; BTNL2 (BioGRID) [PMID 33961781]; C1QB (BioGRID) [PMID 33961781]; C1QTNF9B (BioGRID) [PMID 33961781]; C1orf54 (BioGRID) [PMID 33961781]; CAPN2 (BioGRID) [PMID 26344197]; CBLN4 (BioGRID) [PMID 33961781]; CD1E (IntAct/BioGRID) [PMID 28514442, 33961781]; CEACAM8 (BioGRID) [PMID 33961781]; CHD3 (IntAct/BioGRID/HPRD) [PMID 16169070]; CLEC12A (IntAct/BioGRID) [PMID 26186194, 28514442, 33961781]; CLEC12B (BioGRID) [PMID 33961781]; CLEC2B (BioGRID) [PMID 33961781]; CLGN (BioGRID) [PMID 33961781]; CNTNAP3 (BioGRID) [PMID 33961781]; CRLF2 (BioGRID) [PMID 33961781]; CST9L (BioGRID) [PMID 33961781]; DEFA1 (IntAct/BioGRID) [PMID 28514442]; DEFA1B (IntAct/BioGRID) [PMID 28514442]; DEFB109B (BioGRID) [PMID 33961781]; DHH (BioGRID) [PMID 33961781]; DNAJB9 (BioGRID) [PMID 33961781]; DNASE1L1 (BioGRID) [PMID 33961781].
MAN2A2 interacts with ECEL1 (BioGRID) [PMID 33961781]; ELP1 (IntAct/BioGRID/HPRD) [PMID 16169070]; ENO3 (IntAct/BioGRID) [PMID 23414517]; FBXO6 (BioGRID) [PMID 22268729]; FIBIN (BioGRID) [PMID 33961781]; FUT8 (IntAct/BioGRID) [PMID 28514442, 33961781]; GAA (IntAct/BioGRID) [PMID 28514442, 33961781]; GALNT7 (IntAct/BioGRID) [PMID 28514442, 33961781]; GGH (BioGRID) [PMID 33961781]; GIT1 (IntAct/BioGRID/HPRD) [PMID 16169070]; GPIHBP1 (BioGRID) [PMID 33961781]; H1-5 (IntAct/BioGRID) [PMID 30021884]; HDLBP (BioGRID) [PMID 36244648]; HLA-DPA1 (BioGRID) [PMID 33961781]; HLA-DQA1 (BioGRID) [PMID 33961781]; HLA-DRA (IntAct/BioGRID) [PMID 26186194, 28514442]; HLA-E (IntAct/BioGRID) [PMID 26186194, 28514442, 33961781]; HLA-G (BioGRID) [PMID 33961781]; IL17RC (IntAct/BioGRID) [PMID 28514442]; IL5RA (BioGRID) [PMID 33961781]; KLK15 (BioGRID) [PMID 33961781]; KLK2 (BioGRID) [PMID 33961781]; KLRC1 (BioGRID) [PMID 33961781]; LLCFC1 (BioGRID) [PMID 33961781]; LMAN1L (BioGRID) [PMID 33961781].
MAN2A2 interacts with LRRC37B (BioGRID) [PMID 33961781]; LUC7L2 (IntAct/BioGRID/HPRD) [PMID 16169070]; LY6H (BioGRID) [PMID 33961781]; LYZL1 (BioGRID) [PMID 33961781]; LYZL2 (IntAct/BioGRID) [PMID 28514442, 33961781]; MCOLN2 (BioGRID) [PMID 33961781]; MFAP4 (BioGRID) [PMID 33961781]; MFNG (BioGRID) [PMID 33961781]; MGAT4C (IntAct/BioGRID) [PMID 28514442, 33961781]; NAAA (BioGRID) [PMID 33961781]; NCR3 (BioGRID) [PMID 33961781]; NIPAL1 (BioGRID) [PMID 33961781]; PBXIP1 (BioGRID) [PMID 33961781]; PDGFRA (BioGRID) [PMID 33961781]; PLAUR (IntAct/BioGRID) [PMID 26186194, 28514442, 33961781]; PRG2 (BioGRID) [PMID 33961781]; PSCA (BioGRID) [PMID 33961781]; PTCH1 (BioGRID) [PMID 33961781]; PTPRK (IntAct/BioGRID) [PMID 26186194, 28514442, 33961781]; RAF1 (BioGRID) [PMID 36244648]; SCGB2A2 (BioGRID) [PMID 33961781]; SDF2L1 (BioGRID) [PMID 33961781]; SEC62 (BioGRID) [PMID 33961781]; SLC39A4 (IntAct/BioGRID) [PMID 26186194, 28514442, 33961781]; SLC9A6 (IntAct/BioGRID) [PMID 28514442, 33961781].
MAN2A2 interacts with ST8SIA5 (BioGRID) [PMID 33961781]; SUSD4 (IntAct/BioGRID) [PMID 26186194, 28514442, 33961781]; TAFAZZIN (IntAct/BioGRID) [PMID 28514442, 33961781]; TGOLN2 (BioGRID) [PMID 35696571]; TMEM106A (BioGRID) [PMID 33961781]; TMEM25 (IntAct/BioGRID) [PMID 26186194, 28514442, 33961781]; TMEM59 (BioGRID) [PMID 33961781]; TNFSF18 (BioGRID) [PMID 33961781]; TOP3B (BioGRID) [PMID 35748872]; TRAV20 (BioGRID) [PMID 33961781]; TRGV3 (BioGRID) [PMID 33961781]; UGT1A7 (BioGRID) [PMID 33961781]; VIM (IntAct/BioGRID/HPRD) [PMID 16169070]; WDR25 (BioGRID) [PMID 33961781].